# death receptor activity

Organism: Danio rerio
Source: Gene Ontology annotations
Aspect: molecular function
Evidence codes: IBA biological aspect of ancestor

Combining with an extracellular messenger (called a death ligand), and transmitting the signal from one side of the plasma membrane to the other to initiate apoptotic or necrotic cell death.

Genes annotated directly (2):
- ngfra (nerve growth factor receptor a (TNFR superfamily, member 16)): enables, IBA
- nradd (neurotrophin receptor associated death domain): enables, IBA

Further genes annotated to more specific terms (3):
tnfrsf11a, si:ch211-112c15.8, tnfrsf18

Identifier: GO:0005035
Parent terms: is a transmembrane signaling receptor activity
Child terms with annotated genes: tumor necrosis factor receptor activity (3)
